regulation of grooming behavior
Rattus norvegicus, Gene Ontology annotations

Any process that modulates the frequency, rate or extent of grooming behavior.

Identifier: GO:2000821
Synonyms: regulation of grooming behaviour
Parent terms: is a regulation of behavior
Regulates: regulates grooming behavior
Aspect: biological process
Evidence codes: IDA direct assay; IEA electronic annotation; IMP mutant phenotype; ISO sequence orthology; ISS sequence or structural similarity

Genes annotated directly (6):
- Nmu (neuromedin U): involved in, IDA PMID:12399416; IDA PMID:20233222; IEA; ISO
- Dlg4 (discs large MAGUK scaffold protein 4): involved in, ISS; ISO
- Shank3 (SH3 and multiple ankyrin repeat domains 3): involved in, ISO
- Cntnap4 (contactin associated protein family member 4): involved in, ISO
- Nrxn1 (neurexin 1): acts upstream of, ISS; ISO
- Mc4r (melanocortin 4 receptor): involved in, IMP PMID:21527895
